Disease: Wilson disease
Species: Xenopus laevis
Database: Alliance of Genome Resources disease annotations
Description: A metal metabolism disease that is characterized by excess copper stored in various body tissues, particularly the liver, brain, and corneas of the eyes.
Identifier: DOID:893
Synonyms: cerebral pseudoscleroses; cerebral pseudosclerosis; copper storage disease; hepatic form of Wilson disease; Hepatocerebral Degeneration; hepatocerebral degenerations
Parent terms: is a liver disease; is a movement disease; is a basal ganglia disease; is a metal metabolism disorder; is a Nervous System Heredodegenerative Disorders; is a Metabolic Brain Diseases, Inborn
Evidence codes: IEA electronic annotation

Associated genes (3):
- cp.L (ceruloplasmin (ferroxidase) L homeolog): marker via orthology, IEA based on CP (Hsa)
- atp7b.S (ATPase, Cu++ transporting, beta polypeptide S homeolog): implicated via orthology, IEA based on ATP7B (Hsa)
- atp7b.L (ATPase, Cu++ transporting, beta polypeptide L homeolog): implicated via orthology, IEA based on ATP7B (Hsa)
